9+2 motile cilium
Rattus norvegicus, Gene Ontology annotations

A motile cilium where the axoneme has a ring of nine outer microtubule doublets plus two central microtubules (and is therefore called a 9+2 axoneme).

Identifier: GO:0097729
Synonyms: motile 9+2 cilium
Parent terms: is a motile cilium
Child terms with annotated genes: sperm flagellum (289)
Aspect: cellular component
Evidence codes: IBA biological aspect of ancestor; IEA electronic annotation; ISO sequence orthology; ISS sequence or structural similarity

Genes annotated directly (9):
- Cfap221 (cilia and flagella associated protein 221): is active in, IBA | located in, IEA; ISO
- Dnah11 (dynein, axonemal, heavy chain 11): is active in, IBA | located in, IEA; ISO
- Dnah14 (dynein axonemal heavy chain 14): located in, IEA
- Dnah5 (dynein, axonemal, heavy chain 5): is active in, IBA | located in, ISO
- Dnah8 (dynein, axonemal, heavy chain 8): located in, IEA
- Dnah9 (dynein, axonemal, heavy chain 9): is active in, IBA | located in, IEA; ISO
- Iqub (IQ motif and ubiquitin domain containing): located in, ISS; IEA; ISO
- Katnip (katanin interacting protein): is active in, IEA; ISO
- Rsph10b (radial spoke head 10 homolog B): located in, ISS; IEA

Genes annotated directly: located in, IEA; ISO (9):
- Rsph9 (radial spoke head component 9)
- Crocc (ciliary rootlet coiled-coil, rootletin)
- Dnali1 (dynein, axonemal, light intermediate chain 1)
- Dnai2 (dynein, axonemal, intermediate chain 2)
- Dnai1 (dynein, axonemal, intermediate chain 1)
- Odad4 (outer dynein arm docking complex subunit 4)
- Cfap43 (cilia and flagella associated protein 43)
- Rsph1 (radial spoke head component 1)
- Ak8 (adenylate kinase 8)

Genes annotated directly: located in, ISO (11):
- Rsph4a (radial spoke head component 4A)
- Cfap53 (cilia and flagella associated protein 53)
- Cfap45 (cilia and flagella associated protein 45)
- Cetn2 (centrin 2)
- Akap9 (A-kinase anchoring protein 9)
- Drc4 (dynein regulatory complex subunit 4)
- Enkur (enkurin, TRPC channel interacting protein)
- Cfap52 (cilia and flagella associated protein 52)
- Ccdc39 (coiled-coil domain 39 molecular ruler complex subunit)
- Spef1 (sperm flagellar and cilia associated 1)
- Nme5 (NME/NM23 family member 5)

Genes annotated directly: is active in, IBA (6):
Dnah7, Dync2h1, Dnah12, Dnah2, Dnah6, Dnah17

Further genes annotated to more specific terms (266):
AABR07063281.1, Abhd2, Ace, Adam32, Adcy3, Adgb, Ak1, Ak2, Ak7, Akap14, Akap3, Akap4, Atg16l1, Atp1a1, Atp1a4, Atp1b1, Atp1b3, Atp2b4, Bbof1, C1h11orf42, Cabcoco1, Cabs1, Cabyr, Calm1, Calm2,
Calm3, Catsper1, Catsper2, Catsper3, Catsper4, Catsperb, Catsperd, Catspere, Catsperg, Catsperh, Catspert, Catsperz, Cby1, Cby3, Ccdc146, Ccdc172, Ccdc181, Ccdc34, Ccdc38, Ccdc42, Ccr6, Cd52, Cd55, Cetn1, Cfap107,
Cfap119, Cfap126, Cfap141, Cfap144, Cfap161, Cfap20, Cfap210, Cfap251, Cfap276, Cfap57, Cfap58, Cfap61, Cfap65, Cfap68, Cfap69, Cfap70, Cfap74, Cfap77, Cfap90, Cfap95, Cibar1, Cimap1a, Cimip2a, Cimip2b, Cimip2c,
Cimip4, Clpsl2, Clxn, Cnbd2, Cst11, Ct55, Ctsh, Cul3, Dcdc2c, Ddx6, Defb1, Dnah1, Dnah10, Dnah3, Dnajb13, Dnhd1, Drc1, Drc3, Drc5, Drc8, Drc9, Drd2, Dusp21, Dusp3, Dynlt2,
Dynlt4, Efcab6, Efcab9, Efhb, Efhc1, Efhc2, Eno4, Eppin, Fhad1, Flacc1, Fscb, Fsip2, Gabarap, Gapdhs, Garin2, Gk2, Gnal, Grk3, Gstm5, Hk1, Hsp90aa1, Hspd1, Hvcn1, Hyal3, Hydin,
Ift172, Ift27, Ift81, Ift88, Il4i1, Irgc, Kcnu1, Kif2a, Kif9, Ldha, Ldhc, Lrrc23, Lrrc46, Lyzl4, Lyzl6, Marcks, Met, Mns1, Morn5, Mroh2b, Mycbpap, Nek5, Nherf1, Nme7, Nme8,
Nsun7, Oaz3, Odad1, Odad3, Odf1, Odf2, Odf4, Omp, Pacrg, Pde1a, Pfkm, Pgk2, Pierce1, Pierce2, Pmfbp1, Ppp3cc, Ppp3r2, Prkaca, Psma6, Ptchd3, Qrich2, Rabl2, Ran, Rap1a, Rdh12,
Rho, Ribc1, Ribc2, Rnf38, Ropn1, Rpgr, Rsph6a, Saxo1, Saxo2, Saxo4, Saxol1, Scnn1a, Septin10, Septin12, Septin2, Septin4, Septin6, Septin7, Slc22a14, Slc26a3, Slc26a6, Slc26a8, Slc9b1, Slc9b2, Slco6c1,
Slirp, Sowahc, Spa17, Spaca3, Spaca5, Spaca9, Spag16, Spag6, Spag6l, Spag8, Spata18, Spata19, Spata3, Spata33, Spata7, Spef2, Spmip10, Spmip11, Spmip5, Spmip6, Spmip8, Spmip9, Sqstm1, Ssx1, Tacr1,
Tacr2, Tacr3, Tbc1d21, Tcp11, Tcp11x2, Tekt1, Tekt2, Tekt3, Tekt4, Tekt5, Tektip1, Tektl1, Tex55, Tle6, Tmem232, Tomm20, Tsga10, Tssk3, Tssk4, Tssk6, Ttc29, Ttll3, Ttll8, Tuba1a, Tubb1,
Tubb2a, Tubb2b, Tubb3, Tubb4a, Tubb4b, Tubb5, Tubb6, Txndc2, Txndc8, Unc119b, Usp26, Vdac2, Vps13a, Wbp2nl, Wdr19, Zmynd12
